Organism: Dictyostelium discoideum
Source: Gene Ontology annotations
Aspect: molecular function
Evidence codes: IBA biological aspect of ancestor

Genes annotated directly (1):
- DDB_G0293404 (hypothetical protein): contributes to, IBA

GO term: protein guanylyltransferase activity
Catalysis of the reaction: GTP + protein = diphosphate + guanylyl-protein; mediates the addition of an guanylyl (guanosine 5'-monophosphate; GMP group) to specific residues of target proteins.
Identifier: GO:0044600
Parent terms: is a guanylyltransferase activity
